# LCLC-103H

Organism: Homo sapiens
Source: Enrichr library DepMap CRISPR GeneDependency CellLines 2023
Set type: genes whose CRISPR knockout reduces the fitness of a cancer cell line
Resource: https://depmap.org/

Genes (355):
AAK1, AARSD1, ACACA, ADAM11, ADAT2, ADAT3, ADRM1, AHCYL1, AKIRIN1, ALG10B, ALX3, AMFR, ANKRD17, ANKRD49, ARF1, ARF6, ARHGAP11A, ARID2, ARMC5, ASPM, ATP23, ATP5IF1, ATP5MG, ATXN10, BAP1,
BCAP31, BCAR1, BIRC6, BRCA1, BRD7, BTBD17, C17orf58, C1QTNF4, CAND1, CBX1, CC2D1B, CCDC6, CCND3, CCNT1, CDC42SE1, CDH2, CDK6, CENPX, CEPT1, CERS2, CHFR, CHST8, CHTF18, CHTF8, CHTOP,
CIAO2A, CIT, CLCC1, CMIP, CNOT7, CNOT9, CNTNAP3B, COA7, COG2, COG6, COX6B1, COXFA4, CRK, CTDNEP1, CTNND1, CTXN1, CUL2, CUL4B, CWF19L1, CYB5B, CYTH3, DDN, DENND2D, DHCR7, DLGAP5,
DNAJC21, DNLZ, DPH1, DPY30, DRG1, EAF1, EED, EGFL7, EGLN1, EHBP1L1, EHMT2, EIF3L, EIF5B, ELAVL1, ELOF1, EMC1, EPOP, EXOC8, EXT1, F11R, FADD, FAM120A, FAM222B, FAM229A, FAM25A,
FAM50A, FANCM, FAR2, FASN, FBXO42, FERMT2, FGFR1, FITM2, FOSL1, FZR1, GCN1, GET1, GET4, GFM1, GMNN, GNB1, GOLGA8R, GOT2, GPRIN2, GTSE1, H1-2, H3-3B, H3C11, H4C4, HAP1,
HAPLN2, HDGFL2, HIKESHI, HJV, HK2, HNRNPA1, HNRNPA2B1, HSD17B12, HSD3B1, HSF1, HSPA14, ICE2, ICMT, IDH3A, IMMT, INTS14, INTS15, IPO5, ITGAV, ITGB5, JUN, JUNB, KAT2A, KATNB1, KCNJ9,
KDM8, KIAA1143, KIF14, KIFC1, KLF16, KLF17, KMT2A, KPNA2, KRABD5, KRAS, KRTAP4-9, LAGE3, LARP4, LARS2, LCN15, LCN6, LCN8, LENG1, LMNA, LUC7L2, LYSMD1, MAEA, MAPK14, MAPRE1, MATN1,
MBTPS2, MCMBP, MDM2, MEAF6, MEN1, MICOS10, MIMS1, MLX, MPHOSPH8, MRE11, MRPL50, MRPL58, MRPS2, MRPS6, MRPS7, MTA2, MTIF2, NAA30, NAA35, NACA2, NASP, NCKAP1, NCOA4, NDUFA13, NDUFS2,
NEK1, NFE2L3, NFYA, NISCH, NONO, NRDC, NSMCE1, NSMCE4A, NUP35, NUP58, OR1E2, OR2V1, OR4N2, OR7G2, OR7G3, OTUB1, PABIR1, PAK4, PBRM1, PCM1, PCNX3, PDCD5, PDS5A, PELI3, PFDN4,
PHF12, PI4KB, PIK3R4, PKN2, PLAC8L1, PLEKHM1, PMVK, PPM1N, PRDM10, PRDX2, PRKAG1, PRPF39, PSD4, PSMD9, PSMG1, PTAR1, PTDSS1, PTK2, PTPN20, PTTG1, PXN, QRSL1, RAB10, RAB6A, RABIF,
RASA4, RASGRP2, RBBP7, RBM15, RELA, RHOA, RIT1, RMI2, RMND5A, RNF123, RNF168, RPP25L, RRAGA, RSAD1, SCARF1, SCNM1, SCRN2, SDHAF1, SEPTIN2, SETD2, SHC1, SHMT1, SIGLEC11, SINHCAF, SIVA1,
SLC25A28, SLC25A38, SLC35B2, SLC4A7, SLC7A1, SLFNL1, SMG8, SMPD4, SMS, SP1, SPG21, SPRING1, SPTLC2, SPTSSA, SREBF2, SRRD, STK11, TACC3, TADA2A, TADA3, TBC1D10B, TBC1D28, TEAD3, TECR, TEX44,
TIPRL, TMCO6, TMEM201, TMEM53, TMSB10, TMSB4X, TPRKB, TRMT6, TRMT61A, TROAP, TSC22D2, TSEN34, TSPYL5, TTC9C, TUBE1, TXNRD1, UBA5, UBA6, UBE2G2, UBE2H, UBE2K, UBE2S, UBE4B, UBR5, UNC50,
UQCRQ, USE1, UTP14A, VAPA, VKORC1L1, VPS16, VPS29, VPS4A, WARS2, WDR26, WDR48, WDR73, WWTR1, XRCC2, YAP1, YEATS2, YIPF3, YTHDF2, ZC3H13, ZDHHC11, ZEB1, ZFP36L1, ZFX, ZNF322, ZNF468,
ZNF511, ZNF593, ZNF658, ZSCAN10, ZZZ3
